Organism: Caenorhabditis elegans
Source: Alliance of Genome Resources disease annotations
Evidence codes: IEA electronic annotation; ISO sequence orthology

Associated genes (9):
- dlat-1 (Dihydrolipoyllysine-residue acetyltransferase component of pyruvate dehydrogenase complex, mitochondrial): implicated via orthology, IEA based on DLAT (Hsa), dlat (Dre)
- lias-1 (Lipoyl synthase, mitochondrial): implicated via orthology, IEA based on LIAS (Hsa)
- pyc-1 (Pyruvate carboxylase 1;Pyruvate carboxylase subunit B): implicated, ISO PMID:11761713
- pdha-1 (Pyruvate dehydrogenase E1 component subunit alpha;putative pyruvate dehydrogenase E1 component subunit alpha, mitochondrial): implicated via orthology, IEA based on PDA1 (Sce), PDHA1 (Hsa), Pdha1 (Rno)
- pdhb-1 (Pyruvate dehydrogenase E1 component subunit beta, mitochondrial): implicated via orthology, IEA based on PDHB (Hsa)
- pdp-1 (PPM-type phosphatase domain-containing protein): implicated via orthology, IEA based on PDP1 (Hsa)
- pck-2 (Phosphoenolpyruvate carboxykinase): implicated via orthology, IEA based on PCK2 (Hsa)
- pck-1 (Phosphoenolpyruvate carboxykinase): implicated via orthology, IEA based on PCK2 (Hsa)
- dlat-2 (2-oxoacid dehydrogenase acyltransferase catalytic domain-containing protein): implicated via orthology, IEA based on PDHX (Hsa)

Disease: pyruvate decarboxylase deficiency
A carbohydrate metabolic disorder characterized by the buildup of lactic acid in the body and a variety of neurological problems and caused by a deficiency of one of the three enzymes in the pyruvate dehydrogenase complex.
Identifier: DOID:3649
Synonyms: ataxia with lactic acidosis; ataxia with lactic acidosis I; deficiency of pyruvic dehydrogenase; intermittent ataxia with abnormal pyruvate metabolism; intermittent ataxia with pyruvate dehydrogenase deficiency; intermittent ataxia with pyruvate dehydrogenase, or decarboxylase deficiency
Parent terms: is a carbohydrate metabolic disorder; is a mitochondrial metabolism disease; is a Pyruvate Metabolism, Inborn Errors; is a Metabolic Brain Diseases, Inborn; is a X-Linked Intellectual Developmental Disorders
